# phosphotransferase activity, alcohol group as acceptor

Organism: Caenorhabditis elegans
Source: Gene Ontology annotations
Aspect: molecular function
Further genes annotated only to more specific terms: 479
Evidence codes: IEA electronic annotation

Catalysis of the transfer of a phosphorus-containing group from one compound (donor) to an alcohol group (acceptor).

Genes annotated directly: enables, IEA (9):
tag-96 C50D2.7 C26D10.4 prx-5 R11F4.1 W02H5.8 nadk-2 F52C9.3 nadk-1

Identifier: GO:0016773
Parent terms: is a transferase activity, transferring phosphorus-containing groups
Child terms with annotated genes: NAD+ kinase activity (2); adenylylsulfate kinase activity (1); choline kinase activity (6); dephospho-CoA kinase activity (2); ATP-dependent diacylglycerol kinase activity (6); dolichol kinase activity (1); ethanolamine kinase activity (7); galactokinase activity (1); glycerol kinase activity (2); glycerone kinase activity (1); hexokinase activity (3); mevalonate kinase activity (1); protein kinase activity (424); pyruvate kinase activity (2); ribokinase activity (1); D-xylulokinase activity (1); phosphofructokinase activity (4); pyridoxal kinase activity (1); sphingosine kinase activity (1); riboflavin kinase activity (1); glycerate kinase activity (1); nucleoside kinase activity (3); ADP-specific glucokinase activity (1); gluconokinase activity (2); acylglycerol kinase activity (1); fucokinase activity (1); sedoheptulokinase activity (1); triokinase activity (1); polynucleotide 5'-hydroxyl-kinase activity (2); inositol tetrakisphosphate kinase activity (1); inositol trisphosphate kinase activity (2); phosphatidylinositol kinase activity (11); protein-ribulosamine 3-kinase activity (1); inositol pentakisphosphate kinase activity (1)
